telomere maintenance via telomere trimming
Rattus norvegicus, Gene Ontology annotations

A process that contributes to the maintenance of proper telomeric length and structure via the activation of telomere shortening pathways that compensate telomerase-dependent excessive telomere elongation. Telomere attrition is mediated by a mechanism which involves the generation of single-stranded C-rich telomeric DNA, and the formation and removal of double-stranded telomeric circular DNA (T-circles). Telomere trimming is an independent pathway to recombination-mediated telomere elongation and the well-documented gradual telomere attrition that accompanies cellular replication.

Identifier: GO:0090737
Parent terms: is a telomere maintenance
Child terms with annotated genes: t-circle formation (5)
Aspect: biological process
Evidence codes: IEA electronic annotation; ISO sequence orthology

Genes annotated directly (2):
- Nbn (nibrin): involved in, ISO
- Xrcc3 (X-ray repair cross complementing 3): involved in, IEA; ISO

Further genes annotated to more specific terms (3):
Slx1b, Ercc1, Slx4
